abnormal hematopoietic system physiology
Mus musculus (genes given as human orthologs), Harmonizome dataset MPO Gene-Phenotype Associations

any functional anomaly of the fluid and/or its suspended elements that circulate(s) through the heart, arteries, capillaries, and veins (Mammalian Phenotype Ontology, MP_0001545)

Link: http://www.informatics.jax.org/searches/Phat.cgi?id=MP:0001545
Set type: phenotype
Association: gene-phenotype associations from phenotyping studies of knockout mice
Measurement: association by various assays depending on phenotype

Genes (1253):
ABCA1, ABCB6, ABCC1, ABCG1, ABCG5, ABL1, ACHE, ACKR4, ACP5, ACTN4, ADAM17, ADAMTS13, ADCY9, ADCYAP1, ADD2, ADGRE1, ADIPOQ, ADORA2A, ADORA2B, ADORA3, ADRB2, AHNAK, AHR, AICDA, AIM2,
AIRE, AKAP13, AKR1A1, ALOX12, ALOX5, ALOX5AP, AMPD3, ANGPTL2, ANK1, ANO6, ANPEP, ANXA1, ANXA2, ANXA7, AOC3, AP3B1, AP3D1, APBA3, APEX2, APLF, APOBEC3B, APOE, APPL1, AQP9, ARG1,
ARHGAP15, ARHGDIB, ARHGEF1, ARHGEF2, ARHGEF5, ARHGEF6, ARID1A, ARID3A, ARRB2, ASH1L, ASXL1, ATF2, ATF3, ATG16L1, ATM, ATP11C, ATP4A, AVPR1A, AZI2, B2M, B3GNT2, B3GNT5, B4GALT1, BACH2, BAD,
BAG4, BAK1, BANK1, BATF, BATF3, BBC3, BBS4, BBX, BCL10, BCL11B, BCL2, BCL2A1, BCL2L1, BCL2L11, BCL3, BCL6, BCL6B, BCLAF1, BCR, BHLHE40, BHLHE41, BID, BIRC2, BIRC3, BIRC6,
BLM, BLNK, BLOC1S3, BLOC1S4, BLOC1S5, BLOC1S6, BMAL1, BMF, BMPR2, BNIP3L, BRAF, BST1, BTK, BTLA, BUB1B, C1QBP, C1QTNF3, C3, C3AR1, C5AR1, C8B, CABIN1, CACNB3, CACNB4, CADM1,
CAMK2G, CAPG, CAPN1, CARD11, CARD9, CARMIL2, CASP2, CASP3, CASP4, CASP9, CAV1, CBL, CBLB, CBX2, CBX4, CBX5, CCBE1, CCDC171, CCDC86, CCL1, CCL11, CCL13, CCL3L3, CCL5, CCN3,
CCND3, CCNE1, CCR1, CCR10, CCR2, CCR3, CCR4, CCR5, CCR6, CCR7, CCRL2, CD14, CD151, CD180, CD19, CD1D, CD200, CD22, CD226, CD244, CD247, CD27, CD274, CD276, CD28,
CD2AP, CD300A, CD300C, CD300LF, CD36, CD37, CD38, CD3E, CD3G, CD4, CD40, CD40LG, CD44, CD47, CD48, CD5, CD59, CD68, CD69, CD7, CD70, CD72, CD74, CD79A, CD79B,
CD80, CD81, CD83, CD84, CD86, CD8A, CD8B, CD93, CD99, CDH17, CDH5, CDK6, CDKN1A, CDKN1B, CDKN2A, CDKN2C, CEBPA, CEBPB, CEBPE, CEBPG, CFTR, CGAS, CH25H, CHD7, CHI3L1,
CHRM1, CHRNA4, CHRNA7, CHRNB2, CHST2, CHST4, CHUK, CIITA, CISH, CLCN2, CLCN3, CLCN7, CLEC1B, CLEC4D, CLEC4E, CLEC4F, CLEC6A, CLEC7A, CLIC1, CLIC4, CLK1, CLNK, CLPP, CMA1, CMKLR1,
CNMD, CNN2, CNPY3, CNR2, COL1A1, COMMD3-BMI1, COPS6, CORO1A, CR2, CRH, CRLF2, CRTAM, CRY2, CSF1, CSF2, CSF2RB, CSF3, CSF3R, CSPG4, CTC1, CTLA4, CTNNB1, CTSC, CTSE, CTSK,
CTSS, CTSV, CTTN, CX3CR1, CXCL10, CXCL12, CXCL13, CXCL6, CXCL9, CXCR2, CXCR3, CXCR4, CXCR5, CYBA, CYBB, CYLD, CYP11A1, CYP7B1, CYTIP, DAPP1, DBNL, DCK, DCLRE1C, DCSTAMP, DDIT3,
DEF6, DGKZ, DHRS4, DHX58, DIAPH1, DKC1, DKK3, DLK1, DLL1, DMTF1, DMTN, DNMT3B, DOCK2, DOCK3, DOCK8, DOK1, DOK2, DOT1L, DSG3, DSG4, DTNBP1, DTX1, DUSP1, DUSP10, DUSP16,
DUSP2, DUSP4, E2F1, E2F2, EBAG9, EBF1, ECM1, EDIL3, EEF1E1, EFS, EGR1, EIF2AK1, EIF2AK2, EIF2AK4, ELANE, ELF1, ELF4, ENTPD1, EPHB6, ERAP1, ERCC1, ERO1A, ESAM, ESR1, ETS1,
EVL, EXO1, EXOC6, F2, F2RL1, F2RL2, F3, FADS2, FAIM, FANCC, FARP2, FAS, FASLG, FASTK, FBLIM1, FCAMR, FCER1A, FCER1G, FCER2, FCGR1A, FCGR2A, FCGR2B, FCGRT, FCMR, FCRLA,
FCRLB, FECH, FERMT3, FES, FFAR2, FGA, FGFR3, FGG, FKBP11, FLG, FLI1, FLOT1, FLT1, FLT3, FLT3LG, FNIP1, FOS, FOSL2, FOXN1, FOXO3, FOXP1, FOXP3, FOXQ1, FPR1, FPR2,
FUS, FUT4, FUT7, FYB1, FYN, G6PC2, G6PC3, G6PD, GAB2, GABPB2, GADD45A, GADD45B, GADD45G, GALC, GALNT1, GAP43, GAPT, GAS6, GATA1, GBP3, GBP5, GCNT1, GCNT3, GDF15, GFI1,
GIMAP1-GIMAP5, GIMAP4, GIT2, GJA1, GLB1, GNAI2, GNAI3, GNAQ, GNAZ, GNPTAB, GON4L, GP6, GPI, GPR132, GPR15, GPR183, GPR34, GPR55, GPR65, GPR68, GPR84, GPSM3, GPX1, GPX3, GRAP,
GRK6, GRN, GSN, GUCY1A1, GUCY1B1, GZMA, GZMB, H2AX, HAVCR1, HAVCR2, HAX1, HCK, HCLS1, HCST, HDAC6, HEXB, HIVEP3, HLA-A, HLA-DMA, HLA-DOA, HLA-DQA1, HLA-DQB1, HLA-E, HLA-G, HMGN5,
HNRNPD, HNRNPLL, HOXC4, HPRT1, HPS1, HPS3, HPS4, HR, HRH1, HRH4, HSD17B11, HSH2D, HSPB1, HVCN1, IBTK, ICA1, ICAM1, ICAM2, ICOS, ICOSLG, ID1, ID3, IDO2, IDUA, IER3,
IFITM1, IFNAR1, IFNAR2, IFNB1, IFNG, IFNGR1, IFNGR2, IFT38, IGHD, IGHG1, IGHM, IGKC, IGLL1, IKZF1, IKZF3, IL10, IL10RA, IL12A, IL12B, IL12RB1, IL12RB2, IL13, IL13RA1, IL13RA2, IL15,
IL15RA, IL16, IL17A, IL17F, IL17RA, IL17RB, IL18, IL18R1, IL18RAP, IL1B, IL1R1, IL2, IL20RB, IL21, IL21R, IL23A, IL23R, IL25, IL27RA, IL2RA, IL2RB, IL2RG, IL31RA, IL33, IL33R,
IL4, IL4R, IL5, IL5RA, IL6, IL6R, IL6ST, IL7R, IL9R, IMPDH1, INCA1, ING1, INPP5D, IRAK2, IRAK3, IRAK4, IRF1, IRF2, IRF4, IRF5, IRF7, IRF8, IRS1, ITFG2, ITGA2,
ITGA2B, ITGA4, ITGA6, ITGAD, ITGAL, ITGAM, ITGAX, ITGB1, ITGB2, ITGB3, ITGB7, ITK, ITPKB, JAK1, JAK2, JAK3, JAM2, JCHAIN, JDP2, JMJD6, JUND, KCNN4, KDM6B, KDM8, KIFAP3,
KIT, KITLG, KLF1, KLF13, KLRK1, KMT2A, KMT2E, KSR1, LAG3, LAIR1, LAMA2, LAPTM5, LAT, LAT2, LAX1, LBP, LBR, LCAT, LCK, LCN2, LCP1, LCP2, LECT2, LEP, LEPR,
LGALS3, LGMN, LIF, LIG1, LIG4, LILRB3, LILRB4, LIMD1, LITAF, LPAR2, LRFN2, LRRK1, LSP1, LTA, LTB, LTB4R, LTB4R2, LTBR, LY75, LY86, LY9, LY96, LYL1, LYN, LYST,
MADCAM1, MALT1, MAN2A1, MAN2C1, MAP2K3, MAP2K6, MAP3K14, MAP3K2, MAP3K4, MAP3K8, MAP4K1, MAP4K3, MAP4K5, MAPK14, MAPK3, MAPK8, MAPK9, MAPKAPK2, MARCHF1, MARCHF7, MARCKSL1, MARCO, MARK2, MATK, MAVS,
MBP, MBTPS1, MCAM, MCL1, MCOLN1, MCPH1, MDC1, MDK, MDM2, MDM4, MECOM, MEFV, MEP1A, MEPE, MERTK, MFGE8, MGAT5, MILR1, MIR142, MIR150, MIR155, MIR223, MITF, MLKL, MMP12,
MMP14, MMP19, MMP2, MMP24, MMP28, MMP3, MMP7, MMP9, MOG, MPIG6B, MPO, MPP1, MPZ, MR1, MRC1, MRE11, MS4A1, MS4A2, MSH2, MSI2, MSR1, MST1, MST1R, MTA2, MTA3,
MTOR, MTSS1, MUC5B, MXD1, MXI1, MYBL1, MYC, MYD88, MYH9, MYO1F, MYO1G, MYO6, MYO9B, MYSM1, NBEAL2, NBR1, NCEH1, NCF1, NCF4, NCKAP1L, NCOA3, NCR1, NDFIP1, NDRG1, NDST2,
NEDD4, NEDD9, NEIL3, NEK1, NF1, NFAT5, NFATC1, NFATC2, NFATC2IP, NFE2, NFE2L2, NFIL3, NFKB1, NFKB2, NFKBIA, NFKBID, NFKBIE, NFKBIZ, NHEJ1, NINJ1, NIPAL3, NKX2-3, NLRC4, NLRC5, NLRP1,
NLRP10, NLRP12, NLRP3, NLRP6, NLRX1, NME2, NOD1, NOD2, NOS1, NOS2, NOS3, NOTCH1, NPC1, NPC2, NPM1, NPR1, NPY1R, NR3C1, NRP1, NSMAF, NT5E, NTAN1, NUP98, OCA2, OPRM1,
ORAI1, OTUD7B, P2RX4, P2RX7, P2RY1, P2RY12, P2RY6, PADI2, PADI4, PAK1, PAK2, PANX1, PARL, PARP1, PARP14, PAWR, PAX5, PCGF2, PCLAF, PCTP, PDCD1, PDCD1LG2, PDE4B, PDE4D, PDLIM1,
PDLIM2, PECAM1, PELI1, PELI3, PER2, PERP, PFDN1, PFKM, PGAP3, PGLYRP1, PGLYRP2, PHEX, PICALM, PIGR, PIK3AP1, PIK3C2A, PIK3CB, PIK3CD, PIK3CG, PIK3R1, PIK3R5, PILRA, PIM1, PIM2, PIP5K1B,
PITX3, PKLR, PKN1, PKNOX1, PLA2G10, PLA2G15, PLA2G3, PLA2G4A, PLA2G5, PLAC8, PLAT, PLAU, PLAUR, PLCB2, PLCG2, PLCL2, PLD1, PLD2, PLEC, PLEK, PLG, PLXNA1, PMS2, PNLIPRP2, PNP,
POLB, POLG, POLH, POLM, POLQ, POMC, POMT1, PON2, POU2AF1, POU2F2, PPARG, PPBP, PPIA, PPM1D, PPP1R15A, PPP3CA, PPP3CB, PPT1, PRAM1, PRAP1, PRDM1, PRDX1, PREX1, PRF1, PRKAA1,
PRKAB1, PRKAG1, PRKCB, PRKCD, PRKCE, PRKCH, PRKCQ, PRKD2, PRKDC, PRKG1, PRMT8, PRPSAP2, PSAP, PSMB10, PSMB11, PSME2, PSTPIP1, PSTPIP2, PTGDR, PTGDR2, PTGDS, PTGER2, PTGER4, PTGES, PTGIR,
PTGS1, PTGS2, PTK2B, PTN, PTPN13, PTPN2, PTPN22, PTPN6, PTPN9, PTPRC, PTPRCAP, PTPRE, PTTG1, PTX3, PVR, PYCARD, RAB27A, RAB27B, RABGEF1, RABGGTA, RAC2, RAD50, RAG1, RAG2, RANBP10,
RAP1A, RAP1B, RAPGEF2, RASA3, RASA4, RASGRP1, RASGRP2, RASGRP3, RASGRP4, RASSF5, RC3H1, RC3H2, RCAN1, REG3G, REL, RELA, RELB, RETNLB, RFTN1, RFX5, RGS1, RGS13, RGS16, RGS2, RHAG,
RHBDD3, RHBDF2, RHCE, RHOG, RHOH, RIF1, RIGI, RIOX2, RIPK2, RNASEL, RNF128, RNF168, RNF19B, RNF8, RO60, ROCK1, RORA, RORC, RPL22, RPL27A, RRAS2, RSAD2, RUNX1, RUNX3, RUVBL2,
RXRA, S100A4, S100A9, S1PR1, S1PR2, S1PR3, S1PR5, SAC3D1, SAMSN1, SARM1, SASH3, SATB1, SBNO2, SCARF1, SDC1, SELE, SELENOK, SELL, SELP, SELPLG, SEMA3A, SEMA4A, SEMA4B, SEMA4D, SEPTIN5,
SERPINB1, SERPINB9, SERPIND1, SERTAD2, SFN, SFTPD, SGMS2, SGPL1, SH2B2, SH2D1A, SH2D1B, SH2D2A, SH2D3C, SH3BP2, SHARPIN, SIAE, SIGIRR, SIGLEC1, SIGLEC10, SIGLEC8, SIGLEC9, SIRPA, SIRT1, SIT1, SKAP1,
SKAP2, SKIL, SLAMF1, SLAMF6, SLAMF7, SLAMF8, SLC11A2, SLC29A3, SLC35C1, SLC37A4, SLC40A1, SLC4A1, SLC4A2, SLC7A11, SLPI, SMAD3, SMAD7, SMPD1, SNX5, SOCS1, SOCS2, SOCS3, SOX13, SPHK2, SPI1,
SPIB, SPIC, SPN, SPNS2, SPP1, SPPL2A, SPRED1, SPTA1, SPTB, SQSTM1, SSTR4, ST14, ST3GAL4, ST3GAL6, ST6GAL1, ST8SIA1, STAT1, STAT2, STAT3, STAT4, STAT5A, STAT5B, STAT6, STEAP3, STIM1,
STING1, STK10, STK17B, STK4, STUB1, STX11, STXBP2, SUCNR1, SUCO, SULT1E1, SUV39H1, SVIL, SWAP70, SYK, SYTL1, TACR1, TANK, TAP1, TAP2, TAPBP, TAX1BP1, TBC1D10C, TBK1, TBX21, TBXA2R,
TBXAS1, TCF4, TCF7, TCIRG1, TEC, TERC, TESPA1, TET2, TGFB2, TGM2, THBD, THEMIS, THRA, THRB, TIA1, TICAM1, TIGIT, TIMD4, TIPE2, TIRAP, TLR1, TLR2, TLR3, TLR4, TLR5,
TLR6, TLR7, TLR8, TLR9, TLX1, TMEM109, TMEM79, TNF, TNFRSF11B, TNFRSF13B, TNFRSF13C, TNFRSF14, TNFRSF18, TNFRSF1A, TNFRSF1B, TNFRSF21, TNFRSF25, TNFRSF4, TNFRSF9, TNFSF10, TNFSF13, TNFSF13B, TNFSF14, TNFSF15, TNFSF4,
TNFSF9, TNIP1, TNIP2, TOB2, TOX, TP53, TP53BP1, TP53BP2, TP73, TPP2, TPSAB1, TRADD, TRAF1, TRAF2, TRAF3, TRAF3IP2, TRAF5, TRAF6, TREML1, TREX1, TRIB3, TRIM21, TRIM27, TRIP10, TRPC2,
TRPM2, TRPV2, TSC22D1, TSLP, TSPAN32, TUBB1, TWSG1, TXNIP, TYK2, TYROBP, UBD, UBE2N, UCP2, UNC13D, UNC93B1, UNG, UROS, USP4, UXS1, VAMP3, VAMP8, VASP, VAV1, VAV2, VDR,
VIM, VIPR2, VPS13A, VPS33A, VPS54, VTN, VWF, WAS, WDR1, WIPF1, WT1, WWOX, XCL1, XCR1, XPA, XRCC5, XRCC6, ZAP70, ZBTB16, ZBTB32, ZBTB46, ZBTB7B, ZC3H12A, ZC3H12D, ZEB1,
ZFP36, ZFP36L2, ZNF318
